Organism: Homo sapiens
Source: MSigDB 2026.2.Hs, GO biological process

Members (7):
PROX1 KNDC1 NRXN1 CBLN1 OPHN1 GRID2 ZHX2

Gene list: GOBP_GLUTAMATERGIC_NEURON_DIFFERENTIATION
glutamatergic neuron differentiation
Exact source: GO:1905962
